GO term: mitotic recombination-dependent replication fork processing
Species: Candida parapsilosis CDC317
Database: Gene Ontology annotations
Description: Replication fork processing that includes recombination between DNA near the arrested fork and homologous sequences. Proteins involved in homologous recombination are required for replication restart.
Identifier: GO:1990426
Synonyms: homologous recombination-dependent replication fork processing; mitotic recombination involved in collapsed replication fork processing; mitotic recombination involved in recovery from replication fork arrest; mitotic recombination involved in recovery from replication fork stalling
Parent terms: is a replication fork processing; is a mitotic DNA replication maintenance of fidelity
Aspect: biological process
Evidence codes: IEA electronic annotation

Genes annotated directly: acts upstream of or within, IEA (8):
- CAC2 (Cac2p)
- CPAR2_206520 (uncharacterized protein)
- CPAR2_405610 (DNA helicase)
- PIF1 (DNA helicase)
- RAD50 (MRX complex DNA-binding subunit)
- RAD51 (recombinase)
- RPN10 (proteasome regulatory particle base subunit)
- SMT3 (SUMO family protein)
